Organism: Homo sapiens
Source: DisGeNET, all sources
Class: Disease or Syndrome

Score 0.3 or more (42):
- ALB (albumin)
- CXCR5 (C-X-C motif chemokine receptor 5)
- CD3D (CD3 delta subunit of T-cell receptor complex)
- CD80 (CD80 molecule)
- ENTPD2 (ectonucleoside triphosphate diphosphohydrolase 2)
- CDH5 (cadherin 5)
- ABCC2 (ATP binding cassette subfamily C member 2)
- MAPK14 (mitogen-activated protein kinase 14)
- HIF1A (hypoxia inducible factor 1 subunit alpha)
- ICAM3 (intercellular adhesion molecule 3)
- IGFBP1 (insulin like growth factor binding protein 1)
- IL7R (interleukin 7 receptor)
- IL12A (interleukin 12A)
- IL12B (interleukin 12B)
- CXCL10 (C-X-C motif chemokine ligand 10)
- KRT7 (keratin 7)
- LOX (lysyl oxidase)
- LOXL2 (lysyl oxidase like 2)
- CXCL9 (C-X-C motif chemokine ligand 9)
- NFE2L2 (NFE2 like bZIP transcription factor 2)
- NFKB1 (nuclear factor kappa B subunit 1)
- NOS2 (nitric oxide synthase 2)
- NOS3 (nitric oxide synthase 3)
- ABCB4 (ATP binding cassette subfamily B member 4)
- RELA (RELA proto-oncogene, NF-kB subunit)
- CCL5 (C-C motif chemokine ligand 5)
- SLC4A2 (solute carrier family 4 member 2)
- SPIB (Spi-B transcription factor)
- STAT4 (signal transducer and activator of transcription 4)
- TGFB1 (transforming growth factor beta 1)
- TNFRSF1A (TNF receptor superfamily member 1A)
- TYK2 (tyrosine kinase 2)
- ABCG2 (ATP binding cassette subfamily G member 2 (JR blood group))
- KEAP1 (kelch like ECH associated protein 1)
- NSA2 (NSA2 ribosome biogenesis factor)
- UBD (ubiquitin like modifier D)
- CLEC16A (C-type lectin domain containing 16A)
- MMEL1 (membrane metalloendopeptidase like 1)
- CYGB (cytoglobin)
- SLC51B (SLC51 subunit beta)
- DENND1B (DENN domain containing 1B)
- SLC51A (solute carrier family 51 member A)

Disease: Biliary Cirrhosis, Primary, 1
UMLS: C4551595
